regulation of bipolar cell growth
Candida parapsilosis CDC317, Gene Ontology annotations

Any process that modulates the frequency, rate or extent of bipolar cell growth, polarized growth from both ends of a cell.

Identifier: GO:0051516
Parent terms: is a regulation of unidimensional cell growth
Regulates: regulates bipolar cell growth
Child terms with annotated genes: positive regulation of bipolar cell growth (1)
Aspect: biological process
Evidence codes: IEA electronic annotation

Genes annotated directly (1):
- AFL1 (inositol polyphosphate kinase): acts upstream of or within, IEA

Further genes annotated to more specific terms (1):
CDC24
